Organism: Homo sapiens
Source: Human Phenotype Ontology gene annotations

Genes with this phenotype in their diseases (13):
- CREBBP (CREB binding lysine acetyltransferase): Rubinstein-Taybi syndrome due to CREBBP mutations (OMIM:180849, 4/4)
- RAB3GAP1 (RAB3 GTPase activating protein catalytic subunit 1): Warburg micro syndrome 1 (OMIM:600118)
- UROS (uroporphyrinogen III synthase): Congenital erythropoietic porphyria (ORPHA:79277, occasional)
- B3GLCT (beta 3-glucosyltransferase): Peters plus syndrome (OMIM:261540)
- ARID1B (AT-rich interaction domain 1B): Coffin-Siris syndrome 1 (OMIM:135900)
- EP300 (EP300 lysine acetyltransferase): Rubinstein-Taybi syndrome due to CREBBP mutations (OMIM:180849, 4/4)
- SNX14 (sorting nexin 14): Intellectual disability-coarse face-macrocephaly-cerebellar hypotrophy syndrome (ORPHA:397709, occasional)
- ATP6V1B2 (ATPase H+ transporting V1 subunit B2): Zimmermann-Laband syndrome (ORPHA:3473, occasional)
- KCNH1 (potassium voltage-gated channel subfamily H member 1): Zimmermann-Laband syndrome (ORPHA:3473, occasional)
- GATA1 (GATA binding protein 1): Congenital erythropoietic porphyria (ORPHA:79277, occasional)
- KCNN3 (potassium calcium-activated channel subfamily N member 3): Zimmermann-Laband syndrome 3 (OMIM:618658, 1/3); Zimmermann-Laband syndrome (ORPHA:3473, occasional)
- UROD (uroporphyrinogen decarboxylase): familial porphyria cutanea tarda (OMIM:176100); Hepatoerythropoietic porphyria (ORPHA:95159, occasional)
- INSR (insulin receptor): Donohue syndrome (ORPHA:508, frequent)

Further genes annotated to more specific terms (217):
EDNRB MAU2 KIF26A HECTD4 PACS1 RAB34 JKAMP IGF1R PAN2 UBAP2L ALG9 UQCC2 JARID2 NFIX TAF1 SMARCA2 ZNF292 GNB2 TMEM147 AMMECR1 GNS FBXO31 CDH11 CHMP1A SLC25A24
EBF3 KDM2B BMP2 EDN3 KLF13 PCDHGC4 RPS23 ASXL2 NOTCH3 FGF3 RAD21 PAX3 FEM1B HDAC8 GJA8 TALDO1 NAGLU PLCB4 HNRNPU FGFR1 PHIP ZNF407 PIGN WARS1 SNAI2
CNTNAP2 UBR5 NIPBL NDST1 TMEM94 EIF4A2 ELFN1 KIT UBE2A RAC1 CCDC47 HEATR3 SMC1A TRIM8 UFC1 GTF3C3 MED27 MARK2 MASP1 ZFX OGT ZBTB20 CASP2 AIP UGDH
ARX KATNB1 AFF4 TRIO MAP1B CDH2 CACHD1 KDM1A SMC3 MAPRE2 KNL1 NECTIN1 MITF ZMYND11 AFF3 CDON ARID2 PPFIA3 TMCO1 WNT4 SETD5 HSPA9 HMGA2 CHSY1 TAF6
GNE BCAS3 BICRA MED16 CDC42 TRAPPC9 ADAMTS3 FRA10AC1 CDK10 SLC4A10 GJA5 VPS33A CDKL5 EMILIN1 PTCH1 SLC32A1 KMT2A NANS KDM6B CHRNA7 PHF8 SETBP1 NMNAT1 TFE3 RUSC2
TRMT1 NOTCH2 DDB1 SPTBN1 EHMT1 SOX10 GABRA3 IL1RAPL1 PRR12 LEMD3 TRMT10A XYLT1 ERLIN2 KIFBP FBXO28 KCNMA1 CDC42BPB RAI1 PACS2 KCNK4 TRAPPC10 DOCK7 WAC ESAM FLNA
AHDC1 UGP2 TAF4 ASXL3 WDR83OS HID1 SGSH STAG1 KDM4B SPEN BPTF CWF19L1 ABCA5 POLR3A PTBP1 HIVEP2 TTI2 PSMD12 DYM ASH1L EMC10 ADAT3 NKX6-2 NUDT2 PSMC3
DOT1L ANKRD11 MBD5 ASXL1 HGSNAT PLOD1 FREM1 PPP1R15B ARL3 ACTB SMCHD1 SMS CERT1 CLCN3 FBXL4 KICS2 BORCS8 TASP1 SPOP MED13 FHL1 TUBGCP2 NSUN2 TBCK ZIC2
BRD4 SLC1A4 CLP1 COX5A CUL4B MAB21L1 ZNF711 DHX30 PRKG2 ZNF699 CSNK2A1 GPR101 TOE1 SCN4A CHD5 CTCF TBCD

Phenotype: Facial hypertrichosis
Excessive, increased hair growth located in the facial region.
Identifier: HP:0002219
Synonyms: Increased facial hair growth
Parent terms: is a Hypertrichosis
Child terms with annotated genes: Synophrys (219); Frontotemporal hypertrichosis (1)
